Gene set: Angiolymphoid hyperplasia
Species: Homo sapiens
Database: Enrichr library DisGeNET
Set type: genes associated with a disease
Resource: https://www.disgenet.org

Genes (18):
- ABCG2 (ATP binding cassette subfamily G member 2 (JR blood group))
- AR (androgen receptor)
- CXCL13 (C-X-C motif chemokine ligand 13)
- FUT4 (fucosyltransferase 4)
- GNE (glucosamine (UDP-N-acetyl)-2-epimerase/N-acetylmannosamine kinase)
- HLA-C (major histocompatibility complex, class I, C)
- HMGA2 (high mobility group AT-hook 2)
- IL1A (interleukin 1 alpha)
- IL1B (interleukin 1 beta)
- IL6 (interleukin 6)
- IL6R (interleukin 6 receptor)
- IL6ST (interleukin 6 cytokine family signal transducer)
- JAK1 (Janus kinase 1)
- LRPPRC (leucine rich pentatricopeptide repeat containing)
- MYOM2 (myomesin 2)
- ODC1 (ornithine decarboxylase 1)
- TLR4 (toll like receptor 4)
- VEGFA (vascular endothelial growth factor A)
